# mating-type region heterochromatin

Organism: Nakaseomyces glabratus CBS 138
Source: Gene Ontology annotations
Aspect: cellular component
Evidence codes: IEA electronic annotation

Heterochromatic regions of the chromosome found at silenced mating-type loci.

Genes annotated directly: located in, IEA (11):
CAGL0D02816g, CAGL0F05621g, CAGL0J01507g, CAGL0K11440g, HDA1, HHT1, HHT2, HHT3, HST1, HST2, PST2

Identifier: GO:0031934
Parent terms: is a heterochromatin
